Cell type: Plasma cell, Venous blood
Species: Homo sapiens
Database: CellMarker 2.0
Cell Ontology: CL:0000786
Papers: Genetic landscape and autoimmunity of monocytes in developing Vogt-Koyanagi-Harada disease. Proceedings of the National Academy of Sciences of the United States of America 2020 (PMID 32989127)
Tissue: Venous blood
Condition: normal

Marker genes (2):
- CD27 (CD27 molecule): experiment (PMID 32989127)
- CD38 (CD38 molecule): experiment (PMID 32989127)
